Organism: Homo sapiens
Source: DoRothEA, low-confidence levels D and E
Confidence scale: A (highest, curated) to E (lowest, predicted from motifs or co-expression)

Confidence E, positive mode of regulation (670):
AACS, ABCB1, ABCB11, ABCG8, ABHD3, ABHD4, ACSM2A, ACY3, ADAM2, ADAM29, ADAM30, ADGRG7, ADGRL2, ADI1, ADM2, AFM, AGMO, AGR2, AGR3, AHSG, AKR7A3, ALMS1, ALOX15, ALPI, AMMECR1L,
ANKHD1, ANKRD13D, ANKRD65, ANO7, ANXA10, AP1M2, APCS, APOA1, APOA4, APOA5, APOC3, APOF, APOH, APOO, AQP5, ARAP2, ARHGAP12, ARHGEF10, ARHGEF16, ARHGEF3, ARHGEF38, ARIH1, ARIH2, ARL14, ARL14EP,
ARMCX2, ARPP21, ARRDC2, ARSL, ASIP, ASL, ATOH1, ATP11B, ATP2C2, ATP4A, ATP6V1G3, ATRAID, AXIN2, B3GNT3, BACE2, BAIAP2L1, BCAS1, BCL2L14, BCLAF3, BDP1, BEND3, BICDL2, BNC2, BPIFB1, BRINP1,
BSG, BTBD8, C10orf90, C18orf32, C19orf47, C1QTNF12, C1QTNF9B, C3orf52, C8B, C9orf152, C9orf57, CAMSAP3, CANT1, CAPN8, CAPN9, CASR, CAST, CATSPERB, CBLC, CCDC178, CCDC187, CCN6, CCNP, CD24, CD36,
CD5L, CDC42BPG, CDC42EP5, CDH1, CDH18, CDH26, CDH9, CDHR2, CDKL5, CDKN1A, CDT1, CDX2, CEACAM5, CEBPA, CECR2, CELSR1, CEP135, CEP290, CFAP144, CHDH, CHGA, CHPF2, CHRM4, CLASP1, CLCA1,
CLDN23, CLDN3, CLIC6, CLIP1, CLN3, CLPSL1, CLRN1, CMTM1, CMTM8, CNGB3, COL17A1, COL21A1, COX6B2, CPLANE1, CPN1, CPOX, CRACR2B, CRCT1, CREB3L1, CREB3L3, CTSE, CTTN, CXCL9, CXCR6, CYB561,
CYB561D2, CYP2A7, CYP2C18, CYP2C19, CYP2C8, CYP2C9, CYP2S1, CYP3A4, CYP3A7, CYP4F2, DAPK1, DAPP1, DCBLD1, DCHS2, DDC, DDX56, DEF8, DEFB112, DEFB123, DERL3, DHX40, DIO2, DIP2C, DIXDC1, DLC1,
DMBT1, DMC1, DNAJC22, DNAJC25, DNAJC25-GNG10, DNMT1, DOCK9, DQX1, DRD3, DROSHA, DUS4L, EBP, EDN3, EFL1, EGF, EGFR, EHD3, ELAPOR1, ELF5, ELK3, ELMO3, ENPP5, ENTPD8, EPAS1, EPB41L3,
EPCAM, EPHA1, ERC2, ERN2, ESPN, ESRP1, ESRP2, ETF1, ETV5, EXD2, EYA2, F9, FAM120B, FAM131C, FAM13A, FAM3D, FAM53B, FASN, FBXL18, FBXO10, FGD4, FKBP15, FKBP1B, FLAD1, FMN1,
FNDC1, FOXA1, FOXA2, FOXO3, FOXP1, FOXP2, FUT3, GABRR2, GALE, GALNT10, GALNT3, GALNT6, GARIN5B, GATA4, GBP7, GC, GCG, GCNT1, GEMIN7, GJB1, GLDN, GMDS, GMFB, GMNN, GNL1,
GOLT1A, GP2, GPHN, GPR15LG, GPR160, GPX2, GRB14, GRHL2, GRM7, GRPR, GSTA2, GSTA3, GUCA2B, GULP1, H2AC11, H2BC14, HABP2, HACE1, HELZ, HEPACAM2, HHLA1, HLF, HMGCR, HMGCS2, HNF1A,
HNF1B, HNF4A, HOXB9, HRH1, HSD17B2, HSH2D, HTR3C, HTR4, ICA1, IDO2, IFT172, IGSF5, IHH, IL18RAP, IL36A, IL37, IL5RA, INTS6, IQANK1, IQCF3, ISX, ITPRID1, ITSN1, IVNS1ABP, KANSL3,
KARS1, KCNJ16, KCNMB2, KCNN4, KDF1, KIAA1217, KIAA1586, KIF12, KIF2A, KIF3A, KIT, KLK1, KLK12, KLRC2, KLRC3, KLRG1, KRT1, KRT15, KRT18, KRTAP3-2, KRTAP8-1, KRTAP9-2, KRTAP9-3, KRTCAP3, LACRT,
LACTB2, LAD1, LAMA4, LCP1, LCP2, LENG9, LGALS4, LINC03041, LIPA, LIPI, LIPJ, LIPM, LIPN, LLGL2, LMO4, LRATD2, LRIF1, LRRC26, LRRC31, LSM4, LSMEM2, LTB, LYPD8, MAB21L3, MACF1,
MACROD1, MAL2, MANBA, MAP3K7CL, MARCHF10, MARCHF3, MC3R, MCHR1, MET, MFSD6L, MICU2, MIIP, MIPEP, MISP, MISP3, MLPH, MMRN1, MNX1, MOGAT2, MPPED1, MRGPRX4, MROH2A, MRPL36, MS4A12, MS4A8,
MSRA, MST1R, MTMR10, MUC13, MUC17, MUC5AC, MUC6, MVK, MYADML2, MYBL2, MYLK, MYLK3, NAV2, NBPF9, NDRG2, NDUFC1, NEDD4, NEDD4L, NEURL3, NKX2-2, NMD3, NMU, NR0B2, NR1H4, NR3C1,
NT5M, NUDT14, NUP210L, NUTM1, OCRL, OPN3, OR10A4, OR10R2, OR13C3, OR1K1, OR3A1, OR4C11, OR4C12, OR52I2, OR56A3, OR5H1, OR5K4, OR5M9, OR6A2, OR6B1, OR6C76, OR8D1, OR8G5, OSBP, OSBPL9,
OTOP3, OTUD5, OVOL2, P4HA3, PAFAH1B3, PAIP2B, PAPOLG, PARVG, PATE3, PAX2, PBRM1, PCDHB7, PCMTD1, PCNP, PCOTH, PCSK9, PDC, PDCD1LG2, PDE1C, PDPR, PDXDC1, PER1, PGA4, PGLYRP2, PHF12,
PHGR1, PHLDA1, PICALM, PIGR, PINX1, PITPNM1, PITX1, PITX2, PJA1, PKP3, PLA2G4E, PLAA, PLCH1, PLEK2, PLEKHA7, PLEKHG5, PLEKHG6, PLEKHS1, PLPP2, PLS1, PNOC, POLN, PPFIA2, PPP1R14D, PRKCQ,
PRKCZ, PRKRIP1, PRODH2, PRR15L, PRSS22, PRSS8, PSMB2, PSTK, PTCH1, PTGER2, PTGES2, PTGR3, PTN, PURG, PXN, PYCR1, RAB15, RAB25, RAP1GAP, RAPGEF4, RASEF, RASSF7, RBBP5, RBBP8NL, RBL2,
RBPJL, REG4, RGPD5, RGPD6, RGS1, RHPN2, RIF1, RIMKLB, RNF17, RNF19A, RNF223, RNF43, RPGRIP1, RPS6, RSPH10B, RSPO2, S100A14, SACK1E, SACK1H, SACS, SAMD3, SAPCD2, SDCBP2, SEL1L3, SEMA4D,
SENP7, SERF1B, SERINC2, SERPINA1, SERPINA11, SERPINA4, SERPINA6, SERPINA7, SERPINB11, SERPINB6, SERPIND1, SEZ6L2, SFN, SH3BGR, SH3RF2, SHH, SHKBP1, SIN3B, SKA2, SLC12A4, SLC12A8, SLC13A2, SLC17A4, SLC26A8, SLC27A2,
SLC30A10, SLC35A2, SLC35H1, SLC38A2, SLC44A4, SLC50A1, SLC5A6, SLC6A13, SLITRK6, SMAGP, SMC1B, SMIM24, SMPDL3B, SORBS3, SOSTDC1, SOX7, SPACA4, SPACA5, SPDEF, SPECC1L, SPINK1, SPINK13, SPINT1, SPRR1A, SPRR1B,
SPTLC1, ST14, ST6GALNAC1, STAP2, STARD10, SYNE1, SYNPO2, SYT3, TAB2, TACC2, TAF1B, TBCB, TECTA, TEX30, TEX56P, TFAP2D, TFF1, TFF2, TFF3, TGIF1, TIAM2, TJP3, TLN2, TLX1, TM4SF20,
TM4SF4, TM4SF5, TM6SF1, TMEM125, TMEM141, TMEM171, TMEM238L, TMEM92, TMEM98, TMPRSS11E, TMPRSS12, TMPRSS2, TMPRSS4, TNFRSF13B, TOP2B, TOX3, TOX4, TP53I11, TRAM1L1, TRAPPC11, TRAPPC3L, TRIM15, TRIM49B, TRIM50, TRPS1,
TSPAN1, TSPAN13, TSPAN4, TSPAN8, TTC3, TTC39A, TTC7B, TYRP1, UGT1A7, UGT2A3, UGT2B10, UGT2B15, UGT2B7, UGT8, UMODL1, UNC13C, UQCC4, VCAN, VGLL1, VIL1, VNN3P, VPS13C, VPS53, VSIG2, WBP1L,
WDR19, WDR90, WNK2, WWP2, YTHDC2, YY1AP1, ZBTB14, ZBTB2, ZC3H12C, ZFP36L2, ZHX3, ZKSCAN7, ZMYM2, ZNF182, ZNF302, ZNF532, ZNF638, ZNF737, ZNF85, ZPBP2

Transcription factor: FOXA3 (forkhead box A3)
